Organism: Homo sapiens
Source: Harmonizome dataset GO Biological Process Annotations
Set type: biological process
Association: gene-biological process associations from curated gene annotations
Measurement: association by literature curation

Genes (27):
- ADRA2A (adrenoceptor alpha 2A)
- ATP1B1 (ATPase Na+/K+ transporting subunit beta 1)
- KCNH2 (potassium voltage-gated channel subfamily H member 2)
- NPPA (natriuretic peptide A)
- AKAP6 (A-kinase anchoring protein 6)
- KCNE1 (potassium voltage-gated channel subfamily E regulatory subunit 1)
- ATP1B3 (ATPase Na+/K+ transporting subunit beta 3)
- HBP1 (HMG-box transcription factor 1)
- KCNJ2 (potassium inwardly rectifying channel subfamily J member 2)
- GAL (galanin and GMAP prepropeptide)
- GALR2 (galanin receptor 2)
- DLG1 (discs large MAGUK scaffold protein 1)
- AKAP9 (A-kinase anchoring protein 9)
- STK39 (serine/threonine kinase 39)
- FHL1 (four and a half LIM domains 1)
- ANK2 (ankyrin 2)
- ACTN2 (actinin alpha 2)
- DPP6 (dipeptidyl peptidase like 6)
- KCNQ1 (potassium voltage-gated channel subfamily Q member 1)
- DRD1 (dopamine receptor D1)
- KCNE5 (potassium voltage-gated channel subfamily E regulatory subunit 5)
- EDN3 (endothelin 3)
- ATP1B2 (ATPase Na+/K+ transporting subunit beta 2)
- ADORA1 (adenosine A1 receptor)
- RNF207 (ring finger protein 207)
- KIF5B (kinesin family member 5B)
- NOS1AP (nitric oxide synthase 1 adaptor protein)

Set: positive regulation of potassium ion transport
Any process that activates or increases the frequency, rate or extent of the directed movement of potassium ions (K+) into, out of or within a cell, or between cells, by means of some agent such as a transporter or pore. (Gene Ontology, GO_0043268)
Link: http://amigo.geneontology.org/amigo/term/GO:0043268
